Acyl chain remodelling of PE
Homo sapiens, miEAA, miRPathDB Reactome mature

microRNAs (2):
hsa-miR-4474-3p, hsa-miR-6885-3p
